MGI Mammalian Phenotype 2017
Organism: Mus musculus
Source: Enrichr
Each entry lists genes associated with a phenotype.

## MP:0008139 fused podocyte foot processes
Genes: Magi2, Adipoq, Nphs1, Gdnf, Tal1, Fat1, Mafb, Gne

## MP:0008141 decreased small intestinal microvillus size
Genes: Crb3, Pls1, Ush1c

## MP:0008142 decreased small intestinal villus size
Genes: Myo1a, Myc, E2f4, Foxl1

## MP:0008149 abnormal costovertebral joint morphology
Genes: Vangl2, Lfng, Tcf15, Ift140, Mbtd1, Psen1

## MP:0008150 decreased diameter of long bones
Genes: Bmp5, P2rx7, Cacna1s

## MP:0008156 decreased diameter of tibia
Genes: P2rx7, Klf10, Lrp5, Runx2

## MP:0008160 increased diameter of humerus
Genes: Col2a1, Hspg2, Pkdcc, Fgf9, Tent5a, Nbr1

## MP:0008161 increased diameter of radius
Genes: Hoxa11, Col2a1, Pkdcc, Fgf9

## MP:0008162 increased diameter of tibia
Genes: Col2a1, Socs2, Fgf9, Tnfsf11, Cd44

## MP:0008163 increased diameter of ulna
Genes: Hoxa11, Col2a1, Pkdcc, Fgf9

## MP:0008170 decreased B-1b cell number
Genes: Zeb1, Atp11c, Tlr8

## MP:0008171 abnormal mature B cell morphology
Genes: Ighm, Sppl2a, Blnk, Cd22

## MP:0008178 decreased germinal center B cell number
Genes: Zeb1, Cd274, Cd84, Mir210, Bcl6, Mir155, Galnt1, Dock8

## MP:0008179 absent germinal center B cells
Genes: Cd40, Ltb, Tnf, Batf

## MP:0008180 abnormal marginal zone B cell morphology
Genes: Igh-J, Nfkbia, Mfng, Il2rb, Eps15, Stk4, Nkx2-3

## MP:0008183 absent marginal zone B cells
Genes: Zeb1, Ltbr, Dock8, Lta, Nkx2-3

## MP:0008191 abnormal follicular B cell physiology
Genes: Ptprc, Dock10, Gpr183, Zfp318

## MP:0008192 abnormal germinal center B cell physiology
Genes: Cr2, Bcl6, Pkn1

## MP:0008193 abnormal marginal zone B cell physiology
Genes: Sh3bp2, Arhgef1, Zfp318, Sash3

## MP:0008201 absent follicular dendritic cells
Genes: Ighm, Cxcl13, Ltbr, Ltb, Cxcr5, Map3k14, Tnfrsf1a

## MP:0008203 absent B-1a cells
Genes: Blnk, Ikzf1, Ets1, Malt1

## MP:0008221 abnormal hippocampal commissure morphology
Genes: Sox3, Ndst1, Nr2f1, Nfia, Fgf2, Zfp423, Robo1, Enah

## MP:0008222 decreased hippocampal commissure size
Genes: Usp14, Draxin, Cables1, Itpr3, Robo1

## MP:0008226 decreased anterior commissure size
Genes: Emx2, Draxin, Itsn1, Cables1, Nr2e1, Itpr3, Plxna4, Arhgap5

## MP:0008237 abnormal ventral coat pigmentation
Genes: Kitl, Kit, a, Tbx19

## MP:0008240 abnormal spleen marginal zone macrophage morphology
Genes: Ighm, Bcl3, Nfkb2

## MP:0008241 abnormal metallophilic macrophage morphology
Genes: Aire, Bcl3, Tnf, Nfkb2, Nkx2-3

## MP:0008247 abnormal mononuclear cell morphology
Genes: Clec1b, Itga4, C8ORF4, Mertk, Fads1

## MP:0008253 absent megakaryocytes
Genes: Med1, Meis1, Cbfb, Ikbkg

## MP:0008257 thin myometrium
Genes: Lhcgr, Fancl, Pax8, Npr2, Npc1, Meox2, Cyp19a1, Kpna1

## MP:0008258 thin endometrium
Genes: Hoxa11, Igf2r, Lhb, Npr2, Ash1l, Npc1, Cyp19a1, Bmpr1b

## MP:0008265 abnormal hippocampus CA2 region morphology
Genes: Mecp2, Reln, Dab1, Agtr2, Sox11

## MP:0008273 abnormal intramembranous bone ossification
Genes: Twsg1, Cpap, Tent5a, Tbx22, Ptch1, Runx3, Fgfr3, Amer1

## MP:0008274 failure of bone ossification
Genes: Phospho1, Hhat, Sp7, Trip11

## MP:0008278 failure of sternum ossification
Genes: Mef2c, Foxc1, Nsd2

## MP:0008282 enlarged hippocampus
Genes: Agtpbp1, Mapt, Tmem67, Akt3, Cd81

## MP:0008285 abnormal hippocampus granule cell layer
Genes: Zbtb18, Reln, Apc2, Psap, Kmt2d, Neurod1

## MP:0008289 abnormal adrenal medulla morphology
Genes: Ret, Crhr1, Egln3, Apoe, Sox10

## MP:0008291 abnormal adrenocortical cell morphology
Genes: Nnt, Cyp11a1, Soat1, Cyp11b1, Pex13

## MP:0008295 abnormal adrenal gland zona reticularis morphology
Genes: B4galt1, Arid5b, Lepr, Abcd1, Nr3c1

